Disease: Bardet-Biedl syndrome 3
Species: Rattus norvegicus
Database: Rat Genome Database disease ontology annotations
Description: A Bardet-Biedl syndrome that has material basis in homozygous mutation in the ARL6 gene on chromosome 3q11.
Identifier: DOID:0110125
Synonyms: BBS3
Parent terms: is a Bardet-Biedl syndrome
Evidence codes: ISO sequence orthology; ISS sequence or structural similarity

Genes annotated directly (1):
- Arl6 (ARF like GTPase 6): ISO from CTD; ISO from OMIM; ISO from ClinVar PMID:15258860; 1 more
